microRNA set: GO0060396 growth hormone receptor signaling pathway
Species: Homo sapiens
Database: miEAA, miRWalk GO mature

microRNAs (27):
- hsa-miR-193a-3p
- hsa-miR-124-3p
- hsa-miR-138-5p
- hsa-miR-29c-3p
- hsa-miR-375-3p
- hsa-miR-195-5p
- hsa-miR-21-5p
- hsa-miR-221-3p
- hsa-miR-335-5p
- hsa-miR-92a-3p
- hsa-miR-16-5p
- hsa-miR-194-5p
- hsa-miR-29a-3p
- hsa-miR-135a-5p
- hsa-miR-20a-5p
- hsa-miR-376a-3p
- hsa-let-7a-5p
- hsa-miR-93-5p
- hsa-miR-7-5p
- hsa-miR-155-5p
- hsa-miR-137-3p
- hsa-let-7c-5p
- hsa-miR-29b-3p
- hsa-miR-20b-5p
- hsa-let-7e-5p
- hsa-miR-337-3p
- hsa-miR-125b-5p
